Organism: Rattus norvegicus
Source: Rat Genome Database disease ontology annotations
Evidence codes: ISO sequence orthology; ISS sequence or structural similarity

Genes annotated directly (1):
- Cln8 (CLN8, transmembrane ER and ERGIC protein): ISO from CTD; ISO from OMIM; ISO from ClinVar PMID:10508524; 1 more

Disease: neuronal ceroid lipofuscinosis 8
A neuronal ceroid lipofuscinosis that is characterized by a late infantile onset of symptoms (seizures or motor impairment followed by mental regression, myoclonus, speech impairment, loss of vision, and personality disorders) and a mixed combination of 'granular,' 'curvilinear,' and 'fingerprint' profile lipopigment patterns and has material basis in homozygous or compound heterozygous mutation in the CLN8 gene on chromosome 8p23.
Identifier: DOID:0110723
Synonyms: CLN8
Parent terms: is a autosomal recessive disease; is a neuronal ceroid lipofuscinosis
